Gene list: 5XFAD
Species: Homo sapiens
Database: Enrichr library Enrichr Users Contributed Lists 2020
Set type: gene lists contributed by users
Resource: https://maayanlab.cloud/Enrichr

Genes (169):
A2M ABCA9 ABI3 ADCYAP1 ADGRE1 ANXA3 APBB1IP APLN ARPC1B ASPG AXL B2M BAIAP2L2 BIN2 BMP2 BST2 C1QA C1QB C1QC C3AR1 C4A C4B C4B_2 CAPG CAPN3
CCL18 CCL3 CCL3L1 CCL3L3 CD14 CD180 CD37 CD52 CD53 CD63 CD68 CD84 CD9 CEBPA CFH CLEC7A CMKLR1 CSF1 CSF1R CSF3R CST7 CTSA CTSC CTSD CTSE
CTSH CTSL CTSS CTSV CTSZ CX3CR1 CYBA CYTH4 DOCK2 DOCK8 FCER1G FCGR2A FCGR2B FCGR2C FERMT3 FES FLNC GFAP GLT8D2 GPNMB GPR34 GPR84 GRN GUSB HCLS1
HEXA HEXB HK2 HVCN1 IFIT3 IGSF9B IKZF1 INPP5D IRF5 IRF8 ITGAM ITGAX ITGB2 ITGB5 KGD4 KLHL6 KRT80 LAG3 LAIR1 LAIR2 LAMC2 LAPTM5 LARP1B LAT2 LCP1
LGALS3BP LGALS9 LGALS9B LGALS9C LRRTM2 LY86 LY9 MAMDC2 MAN2B1 MLXIPL MME MPEG1 MRC2 MYO1F MYO5B NAGLU NCF1 NCF1B NCF1C NCF2 NCKAP1L NPC2 OLFML3 OSMR P2RY12
PAPPA2 PCSK1 PENK PHTF1 PIK3AP1 PLAU PLCH1 PLD4 PLEK PSMB8 PTPN6 PTPRC RASAL3 RNASE4 SCG2 SELPLG SERPINI1 SH3BP2 SLC11A1 SLC14A1 SLC37A2 SLCO2B1 SPI1 ST14 TAP1
TBXAS1 TCIRG1 TGFB1 TGFBR1 TGFBR2 THG1L THY1 TLR2 TLR7 TMEM176B TMEM196 TREM2 TYROBP UCP2 UNC93B1 VAV1 VIM VSIR WDFY4
